Gene set: PMC8043114-Table 7.xlsx-PE1-gene Name S ETV3
Species: Homo sapiens
Database: Enrichr library Rummagene transcription factors
Study: PMC8043114
Set type: gene sets mined from supplementary tables of open-access papers
Resource: https://rummagene.com/

Genes (607):
AARS1, ABCE1, ACAA1, ACADM, ACOT7, ACSL1, ACTR1A, ACTR3, ADA, AHCY, AHSA1, AIFM1, ALDH1B1, ALDH2, ALDOA, ALDOC, ANKRD13A, ANP32B, ANP32E, ANXA1, ANXA7, AP1G1, ARCN1, ARHGAP45, ARHGEF7,
ARL2, ARMC6, ASF1B, ASNS, ATAD3A, ATAD3B, ATAD3C, ATIC, ATP2A3, ATP5F1A, ATP5F1B, ATP5IF1, ATP6V1A, ATP6V1B1, ATXN10, BCCIP, BCL2L2, BID, BIRC5, BUB3, CAB39, CALM1, CAND1, CAPG, CAPZB,
CASP1, CBX3, CCR6, CCT2, CCT3, CCT4, CCT5, CCT6A, CCT6B, CCT8, CD44, CD53, CD74, CDC123, CDC37, CFL2, CHAF1B, CHMP2A, CHORDC1, CHRAC1, CIRBP, CISD2, CKB, CLIC4, CLTC,
CNDP2, COA3, COL11A1, COPS6, COPZ1, COTL1, COX5A, CPNE3, CPOX, CPSF6, CRKL, CRLF3, CSDE1, CSK, CTBP1, CTSH, CUL3, CUL4B, CYFIP1, CYFIP2, DARS1, DAZAP1, DCAF7, DCK, DCTD,
DCTN2, DDX1, DDX21, DDX24, DDX5, DDX54, DDX6, DEK, DES, DHX15, DLD, DNAJA1, DNAJA2, DNAJB1, DNAJC8, DNAJC9, DNMT1, DOCK10, DOCK7, DOK3, DPYSL2, DST, DSTN, DTD1, DTD2,
DUT, DYNC1H1, DYNLL1, DYNLT1, ECD, ECPAS, EEF1D, EEF2, EHD4, EIF2S3, EIF2S3B, EIF3F, EIF3L, EIF3M, EIF4A1, EIF4A3, EIF4H, ELAVL1, ELOB, ENO3, ENPP2, EPB42, EPRS1, ESYT1, EVL,
EYA3, EZH2, FABP5, FABP5P3, FAM114A2, FANCI, FASN, FCRLA, FEN1, FERMT3, FIP1L1, FKBP3, FKBP5, FRG1, FTO, FUBP1, FUS, G3BP1, GAPDH, GAPDHS, GART, GATAD2A, GATM, GCN1, GCSH,
GDI1, GDI2, GGA2, GGACT, GINS3, GIT2, GLRX3, GLRX5, GMPS, GOLPH3, GOT1, GOT2, GRHPR, GRK2, GRPEL1, GRWD1, HADHB, HARS1, HAT1, HDDC2, HDGF, HDHD3, HIBADH, HNRNPA0, HNRNPA1,
HNRNPA1L2, HNRNPA1L3, HNRNPA2B1, HNRNPA3, HNRNPAB, HNRNPC, HNRNPCL1, HNRNPCL2, HNRNPCL4, HNRNPD, HNRNPF, HNRNPH1, HNRNPH3, HNRNPK, HNRNPL, HNRNPM, HNRNPR, HPRT1, HSD17B8, HSP90AA1, HSP90AA4P, HSPA1L, HSPA2, HSPA5, HSPA8,
HSPA9, HSPD1, HTRA2, HVCN1, IARS1, IDE, IDH3G, IFI35, IFT27, IGF2BP1, IGF2BP3, IKZF1, IKZF3, IMPDH2, INA, IRF8, KHDRBS1, KHSRP, KLHL6, KPNA2, LASP1, LBR, LDHAL6A, LDHAL6B, LETM1,
LGMN, LIG1, LSM12, LYN, LYZ, MACROH2A1, MAGOHB, MAP1LC3A, MAP4K4, MAPKAP1, MAPRE1, MAPRE2, MCM2, MCM4, MCM5, MCM6, MCM7, MECP2, MEMO1, MESD, METAP2, MPG, MRI1, MRPL10, MRPL14,
MRPL38, MRPL4, MRPL43, MRPL48, MRPS10, MRPS14, MRPS16, MRPS31, MRPS5, MS4A1, MSH2, MSH6, MTCH2, MTHFD1, MYH9, MYO1E, MZB1, NAA20, NAA50, NACA, NANS, NAP1L1, NAPA, NASP, NAT10,
NCAPD2, NCAPG, NCAPH, NCOA5, NDUFA13, NDUFB5, NEIL1, NFKB1, NFKBIE, NFYA, NIBAN1, NIPSNAP1, NONO, NOSIP, NPLOC4, NPM1, NPM3, NRBP1, NTMT1, NUDT16, NUP107, NUP155, NUP160, NUP35, NUP54,
NUP62, OGA, OLA1, ORMDL1, OXCT1, PA2G4, PABPC1, PABPC3, PAK1, PAK2, PAPSS1, PARVG, PCBP1, PCBP2, PCK2, PCNA, PDE6D, PDIA3, PDIA4, PDIA6, PDS5B, PDXK, PES1, PGK1, PHGDH,
PIK3CG, PKM, PMVK, POLD1, POLD3, POLDIP3, POLR1C, POLR2C, PPA1, PPIB, PPID, PPIL1, PPIL2, PPIL3, PPP1R7, PPP2R1A, PPP2R2A, PPWD1, PRDX3, PRIM2, PRKACA, PRKAR2A, PRKDC, PRLH, PRMT1,
PRPF19, PRPF3, PRPF31, PRPF6, PRPH, PSMB5, PSMB6, PSMC1, PSMC3, PSMC4, PSMC6, PSMD11, PSMD12, PSMD13, PSMD14, PSMD3, PSMD4, PSMD7, PSMD8, PSME3, PSME3IP1, PSPC1, PTBP1, PTMA, PUF60,
RAB11A, RAB21, RAB2A, RAB3GAP2, RAB7A, RALY, RANBP1, RANBP3, RANGAP1, RAP1A, RAVER1, RBBP4, RBM10, RBM22, RBM26, RBM34, RBM39, RBMX, RCC1, RCC2, REL, RFC2, RFC3, RFC4, RNASEH2B,
RNF123, RPL11, RPL13, RPL13A, RPL18, RPL22L1, RPL23, RPL23A, RPL27A, RPL28, RPL3, RPL30, RPL35A, RPL36A, RPL4, RPL5, RPL7A, RPLP0, RPLP0P6, RPN1, RPN2, RPS13, RPS16, RPS23, RPS25,
RPS26, RPS26P11, RPS27L, RPS28, RPS3A, RPS6, RPS8, RRAS2, RRM1, RUVBL1, RUVBL2, S100A6, SAE1, SAMHD1, SAP18, SAR1A, SARS2, SEC13, SELENOH, SEPTIN11, SEPTIN2, SERBP1, SET, SETSIP, SF3A2,
SF3A3, SF3B1, SFXN1, SHMT2, SLC1A4, SLC22A8, SLC25A1, SLC25A3, SLC25A4, SLC2A1, SLC4A1, SLC9A2, SMAP2, SMARCA4, SMARCA5, SMARCB1, SMC2, SMC4, SMCHD1, SNAP91, SNRNP200, SNRNP35, SNRNP40, SNRNP70, SNRPB,
SNRPD3, SNX1, SNX6, SPTLC1, SRPRB, SRSF11, SRSF2, SRSF4, SRSF5, SRSF6, SRSF7, SSU72, ST13, ST13P4, ST13P5, STAMBPL1, STAP1, STAT3, STIP1, STMN1, STOML2, STRAP, SUB1, SUMF2, SUMO1,
SUPT16H, SYMPK, SYNCRIP, TAPBP, TBCA, TCEA1, TCL1A, TCP1, TERF2, TFCP2, TFRC, THEM4, THEMIS2, THOC3, TIA1, TIAL1, TIMM8A, TMED8, TMOD3, TMPO, TNIP2, TNPO1, TOLLIP, TOM1, TOMM34,
TOMM40, TOP2A, TOP2B, TOR1AIP1, TPK1, TRA2B, TRAF3IP3, TRAP1, TRAPPC2, TRAPPC6B, TRNAU1AP, TUBA1A, TUBA1B, TUBB, TUBB2A, TUBB3, TUBB4A, TUBB4B, TUFM, TWF2, U2AF2, U2SURP, UBA3, UBA52, UBE2C,
UBE2D2, UBE2G1, UBP1, UBXN6, UCHL5, UFD1, UFL1, UGP2, UQCRC2, UQCRH, UQCRHL, VASP, VAV1, VDAC2, VIM, VRK1, VTA1, WAS, WDR1, WDR33, XPO1, XPO5, XRN2, YARS1, YBX1,
YBX3, YEATS4, YPEL5, YWHAE, YWHAH, ZMAT2, ZNF207
